Organism: Gallus gallus
Source: miRDB v6.0
Method: targets predicted by MirTarget, scored from 50 to 100; a score above 80 is most likely real

Predicted targets, score 80 to 90 (12):
- ADCY2 (adenylate cyclase 2)
- C5 (complement component 5)
- CSMD1 (CUB and Sushi multiple domains 1)
- FAM172BP (family with sequence similarity 172 member B, pseudogene)
- GALNT1 (polypeptide N-acetylgalactosaminyltransferase 1)
- HIC2 (hypermethylated in cancer 2)
- MYO7B (myosin VIIB)
- SORBS2 (sorbin and SH3 domain containing 2)
- TMC5 (transmembrane channel like 5)
- TPR (translocated promoter region, nuclear basket protein)
- UHRF2 (ubiquitin like with PHD and ring finger domains 2)
- ZDHHC23 (zinc finger DHHC-type containing 23)

Predicted targets, score 90 to 100 (2):
RIDA, PEX26

Transcript models since retired from RefSeq, score 80 or more (34):
- XM_015285580
- XM_015285599
- XM_015285591
- XM_015296684
- XM_015296683
- XM_015285570
- XM_015285581
- XM_015285577
- XM_015285584
- XM_015285585
- XM_015285589
- XM_015285573
- XM_015285597
- XM_425704
- XM_015285572
- XM_015290596
- XM_015285595
- XM_015285583
- XM_015294541
- XM_015285587
- XM_015285579
- XM_015285575
- XM_004935987
- XM_004935980
- XM_015294540
- XM_015285571
- XM_015285582
- XM_015285588
- XM_015285578
- XM_004935981
- XM_015296685
- XM_015285598
- XM_015285576
- XM_015285574

microRNA: gga-miR-1674
